digestive system duct
Danio rerio, Alliance of Genome Resources curated wild-type expression

Ducts that transport enzymes between organs in the digestive system.

Identifier: ZFA:0005162
Parent terms: is a duct; part of digestive system
Child terms with annotated genes: hepatic duct (10); pancreatic duct (12); common bile duct (3); cystic duct (1); intrahepatic bile duct (9); extrahepatic duct (3); extrapancreatic duct (6); intrapancreatic duct (1)
Aspect: zebrafish anatomy

Genes expressed here (8):
- pdx1 (pancreatic and duodenal homeobox 1): (Larval:Protruding-mouth, RNA in situ) PMID:26845333; (Pharyngula:Prim-5, RNA in situ) PMID:30428031
- fhl1b (four and a half LIM domains 1b): (Larval:Protruding-mouth, RT-PCR) PMID:26845333
- slc34a2b (solute carrier family 34 member 2b): (Adult, immunohistochemistry) PMID:12488247
- prox1a (prospero homeobox 1a): (Pharyngula:Prim-25, RNA in situ) PMID:31697936
- sox9b (SRY-box transcription factor 9b): (Hatching:Pec-fin, RNA in situ) PMID:22719264; (Pharyngula:Prim-25, RNA in situ) PMID:31697936; 5 more
- hhex (hematopoietically expressed homeobox): (Hatching:Long-pec, RNA in situ) PMID:31697936; (Pharyngula:Prim-15, RNA in situ) PMID:31697936
- neurod1 (neuronal differentiation 1): (Larval:Protruding-mouth, RNA in situ) PMID:26845333
- slc34a2a (solute carrier family 34 member 2a): (Adult, immunohistochemistry) PMID:12488247

Further genes annotated to more specific terms (16):
abcc12, adora2aa, alcama, anxa4, cftr, cp, cxadr, epcam, fgfr2, foxa3, irx1a, irx1b, ly97.3, nkx2.2a, rnasel1, wwtr1
